ZBTB4 (zinc finger and BTB domain containing 4)
Homo sapiens, ChEA3 tissue library, lymphatic

Content: genes co-expressed with the factor in samples of this tissue

Co-expressed genes (300):
NFATC2, MECP2, PNRC1, MLLT6, KDM6B, KHNYN, PHF12, MEF2D, POU6F1, MARF1, CDKN1B, ZFP36L2, PHF1, CBX7, EEIG1, SMCR8, BICRAL, SKI, PPTC7, BRD2, CXCR4, RASA3, PFKFB3, SETD1B, TRAV29DV5,
HDAC5, CREBBP, PHF2, ETS1, RNF216, PIK3R1, POGZ, MXI1, STAT5A, CXCL3, PITPNC1, PACS1, RBM33, FNBP4, STAT5B, FAM117A, CD5, USP36, MSL2, BRD4, KLF3, RNF38, SYNGAP1, SMAD3, TP53BP2,
CLCF1, PCNX2, ITPKB, FOXO1, FBXW4, RAPGEF1, CNOT6L, NR3C2, CEP120, HABP4, KDM2A, ANKHD1, TRAV14DV4, BAZ2A, SETD5, SEMA4D, PIK3IP1, ETV6, ABCC1, ZBTB25, ATXN7, ARID5B, CCNT1, ASXL1, RASAL3,
WIPF1, KDM3B, RUNX3, TRAV12-1, MYLIP, FOXO4, NFE2L2, COLGALT2, FOSL2, NR3C1, ZCCHC2, ETV3, SIK3, PCF11, MAP3K2, BCL9L, TTC9, CYTH1, HERPUD2, USP24, KAT6A, TRAV27, CDR2, UBL3, ELF1,
JADE2, QRICH1, PLEKHG2, REL, WHAMM, BTN3A1, IFFO2, KMT2A, EPB41, SMAP2, GPRASP1, MINK1, ACVR1C, TAB2, GNA13, P2RY10, ATXN1, RYBP, CHD2, FAM78A, CCSER2, MCL1, ZC3H12D, KDM3A, IDS,
RNF44, CST7, SLC2A3, FYN, SETD1A, SIRT1, IQCN, METRNL, NDST2, GPR155, TRAV35, XPO6, ELK4, SLAIN2, TESK1, CTD-2010I16.1, NFKBIZ, TNRC6A, KMT2B, PHF10, PRDM4, TP53I11, ZCCHC14, MLXIP, SETD2,
ZHX2, SELL, HNRNPUL1, SCAF8, DPEP2, ATG2A, RERE, NLRP1, CRTC3, JMJD7-PLA2G4B, SERPINB2, VPS39, WAC, TRAV39, SAV1, SAFB2, FBRS, TRAV12-3, NCOA1, IL1B, FNBP1, DUSP8, KANSL1, WDR26, TRAV8-1,
TENT4B, GABBR1, TRAV23DV6, WDR82, TRAV8-6, CREBRF, LITAF, TRAV24, MAP3K5, SIDT1, PABPC1, STK24, TRAF1, ATXN7L1, HECA, NPHP3, C12orf42, PPP3CB, HCG4, CSNK1D, ANKRD11, AFF1, MIDN, ZBTB40, ZC3H7A,
SLC12A6, PRPS1P2, CYP2F2P, SIDT2, HEXIM1, RBSN, ABC13-47488600E17.1, ATP1A3, CCNI, CRTC2, PPP2R5C, BICRA, ZDHHC18, NUAK2, HGSNAT, EP300, CPSF7, FOXJ2, KDM7A, PIANP, DUSP16, MPHOSPH8, TRAV19, KIF21B, HELB,
ACTR1B, FMNL1, BTN3A3, PIAS1, TRAV26-1, BRPF3, CRYBG1, FGF9, EZH1, DYRK1A, AFTPH, EP400, TADA2B, TNK1, TRAV17, CDC42SE2, KRT18P39, SPEN, FAM131B, CA11, TRAV10, CXCL5, CAMK1D, GATAD2B, CNNM4,
PRRC2C, ZNF831, ZXDC, NLRC5, MAPK13, MAGOH2P, TRAV25, RP13-93L13.1, CD28, DTHD1, TSPYL2, SOS2, ORAI1, TMEM131, CAPN7, MKNK2, KMT2D, NSD3, TPRG1L, KLF2, TRAV36DV7, SIPA1, TRAV3, CASZ1, SP1,
NELL2, PRRC2B, IGKV1OR2-108, GIMAP1, DDHD2, RPLP2, SRF, ZNF628, RALGDS, NCOA6, PBXIP1, FOXK1, RAB11FIP4, TNFSF8, PPP4R3A, TRABD2A, USP12, PPP3CC, PNMA1, SESN3, ZC3H18, CHST11, PRDM2, TATDN2, NTN5
